GO term: chromatin
Species: Danio rerio
Database: Gene Ontology annotations
Description: The ordered and organized complex of DNA, protein, and sometimes RNA, that forms the chromosome.
Identifier: GO:0000785
Parent terms: is a cellular anatomical structure; part of chromosome
Child terms with annotated genes: histone acetyltransferase complex (47); nucleosome (42); euchromatin (3); heterochromatin (17); perichromatin fibrils (1); Swi5-Sfr1 complex (2); HULC complex (1); Set3 complex (2); FACT complex (3); Rpd3L-Expanded complex (2); SWI/SNF superfamily-type complex (53); Sin3-type complex (5)
Aspect: cellular component
Evidence codes: IBA biological aspect of ancestor; IDA direct assay; IEA electronic annotation; ISS sequence or structural similarity

Genes annotated directly (27):
- irag2 (inositol 1,4,5-triphosphate receptor associated 2): located in, IDA PMID:22542100
- mixl1 (Mix paired-like homeobox): is active in, IDA PMID:29275993
- her2 (hairy-related 2): is active in, IDA PMID:26714454 | located in, IDA PMID:25446033
- tp53 (tumor protein p53): is active in, IBA | located in, IDA PMID:25698579
- smad2 (SMAD family member 2): is active in, IDA PMID:29275993
- clocka (clock circadian regulator a): is active in, IDA PMID:28687631 | located in, IDA PMID:28687631
- pparda (peroxisome proliferator-activated receptor delta a): located in, IDA PMID:27979767
- yap1 (Yes1 associated transcriptional regulator): located in, IDA PMID:27428308
- hist2h2l (histone 2, H2, like): located in, IDA PMID:22155959
- foxh1 (forkhead box H1): located in, IDA PMID:26618989
- uhrf1 (ubiquitin-like with PHD and ring finger domains 1): is active in, ISS | located in, ISS
- gli1 (GLI family zinc finger 1): is active in, IDA PMID:29719254
- tbx6 (T-box transcription factor 6): is active in, IBA | located in, IDA PMID:25725067
- kat6a (lysine acetyltransferase 6A): located in, IDA PMID:18469222
- klf1 (KLF transcription factor 1): located in, IDA PMID:33833125
- parpbp (PARP1 binding protein): is active in, IBA | located in, ISS
- myb (MYB proto-oncogene, transcription factor): located in, IDA PMID:27268086
- esco2 (establishment of sister chromatid cohesion N-acetyltransferase 2): is active in, IBA | located in, ISS
- her8a (hairy-related 8a): is active in, IDA PMID:26714454
- prmt6 (protein arginine methyltransferase 6): located in, IDA PMID:26487724
- dscc1 (DNA replication and sister chromatid cohesion 1): is active in, IBA | located in, ISS
- bmal1b (basic helix-loop-helix ARNT like 1b): located in, IDA PMID:27171500
- irf4a (interferon regulatory factor 4a): located in, IDA PMID:26300447
- klf6a (KLF transcription factor 6a): is active in, IDA PMID:28803829 | located in, IDA PMID:28803829
- nr1d1 (nuclear receptor subfamily 1, group d, member 1): located in, IDA PMID:27171500
- vrtn (vertebrae development associated): is active in, IBA | located in, IDA PMID:28928283
- tbxta (T-box transcription factor Ta): is active in, IBA | located in, IDA PMID:28658625

Genes annotated directly: is active in, IBA (77):
jarid2a, chd9, chd8, kdm5c, tbx21, baz2ba, nr6a1b, smc2, tbx2b, asf1bb, tbx22, kdm3b, tbx1, ncor1, trim66, tbx15, cdca5, smarcad1b, esco1, tbx3a, brd3a, kdm4ab, chd4b, glyr1, hira,
pias4a, yy1b, jarid2b, esrrd, rad17, chd4a, nsd3, jmjd1cb, pias4b, pds5a, tbx5a, chaf1a, nsd2, si:cabz01071907.1, tbx16l, nap1l4a, kat6b, ncor2, oip5, kdm5bb, mgaa, kdm4aa, brd4, pias2, chd3,
jmjd1ca, nsd1b, smarca5, pds5b, esr1, kdm5ba, esrra, smarcad1a, ehmt1b, zmiz2, tbx2a, nr6a1a, chd1, fam111a.1, tcf7l1b, tcf12, chd7, tbx3b, esr2b, chd2, smarca1, tcf7l1a, tbx20, akirin2, chd6,
trim33, asf1ba

Genes annotated directly: located in, IEA (15):
wapla, kat5b, suv39h1b, stag3, macroh2a1, srcap, hmgn1a, waplb, hmgn3, stag1b, sirt7, hmgn6, hmgn7, hmgn1b, si:ch211-161c3.6

Genes annotated directly: is active in, ISS (6):
- ctps1a (CTP synthase 1a)
- ints6l (integrator complex subunit 6 like)
- prdm10 (PR domain containing 10)
- setdb1a (SET domain bifurcated histone lysine methyltransferase 1a)
- setdb1b (SET domain bifurcated histone lysine methyltransferase 1b)
- tle3a (TLE family member 3, transcriptional corepressor a)

Genes annotated directly: is active in, IBA | located in, IEA (5):
si:ch211-269e2.1 stag1a kdm1a stag2a stag2b

Genes annotated directly: located in, ISS (8):
cops9, loxl2a, loxl2b, banf1, sprtn, parp1, hpf1, tipin

Further genes annotated to more specific terms (159):
abtb3a, actl6a, actr8, anp32e, arid1aa, arid1ab, arid1b, arid2, atrx, atxn7l3a, atxn7l3b, baz1b, baz2a, bcl11ab, bcl11ba, bcl11bb, bend3, bicra, bicral, bptf, brd1b, brd8a, brms1la, brms1lb, brpf3a,
brpf3b, cbx1a, cbx3a, cbx3b, cbx5, cecr2, cfdp1, cpsf6, crebbpa, crebbpb, dpf3, eny2, ep300a, ep300b, ep400, epc1a, epc1b, gatad2ab, gatad2b, h1l1, h2ax, h2az2a, h3-3a, hdac1, hist1h2a10,
hist1h2a4, hist1h2a5, hist2h3c, hist2h3ca1, histh1l3, hp1bp3, ino80, ino80c, jade1, jade2, jade3, kansl1a, kansl1b, kansl1l, kansl2, kansl3, kat14, kat2a, kat2b, kat8, kmt2e, lrwd1, mbd1a, meaf6, mms22l,
morf4l1, msl1a, msl1b, msl2a, msl2b, mta1, mta2, nfrkb, pbrm1, pbrm1l, phf10, phf12b, phf20a, phf20b, rbbp4, rbbp7, rbmx, rnf20, rsf1a, rsf1b.1, ruvbl1, ruvbl2, sall1a, sall1b, sall3a,
sall3b, sap130a, sap130b, setd5, sfr1, shprh, si:ch1073-153i20.5, si:ch1073-159d7.5, si:ch211-103n10.5, si:ch211-113a14.15, si:ch211-113a14.17, si:ch211-113a14.18, si:ch211-113a14.24, si:ch211-113a14.25, si:ch211-113a14.7, si:ch73-368j24.11, si:ch73-368j24.12, si:ch73-368j24.13, si:ch73-368j24.5, si:dkey-108k21.11, si:dkey-108k21.24, si:dkey-23a13.17, si:dkey-23a13.22, si:dkey-261m9.11, si:dkey-261m9.19,
si:dkey-261m9.6, sirt2, skic8, smarcb1a, smarcc1a, smarcc2, smarcd2, smarcd3a, smarcd3b, smarce1, sos1, ssrp1a, supt20h, supt3h, suv39h1a, swi5, tada1, tada2a, tada2b, tada3l, taf6l, taf9, tasorb, tfpt, tonsl,
trrap, unm_sa38659, vps72a, vps72b, wdr76, yeats2, zgc:110216, zgc:114046, zgc:173552
